Phenotype: Abnormal sacral segmentation
Species: Homo sapiens
Database: Human Phenotype Ontology gene annotations
Description: An abnormality related to a defect of vertebral separation of sacral vertebrae during development.
Identifier: HP:0008468
Parent terms: is a Sacral segmentation defect

Genes with this phenotype in their diseases (1):
- TAF1 (TATA-box binding protein associated factor 1): X-linked intellectual disability-global development delay-facial dysmorphism-sacral caudal remnant syndrome (ORPHA:480907, very frequent)
